Relations of Homo sapiens ZNF467 in MSigDB transcription factor motif sets, through Pathway Commons

ZNF467 has its expression controlled by SP1; TCF3; TEAD1; ZEB1.